Organism: Homo sapiens
Source: Enrichr library lncHUB lncRNA Co-Expression
Set type: genes whose expression correlates most with the named gene across public RNA-seq samples
Resource: https://amp.pharm.mssm.edu/lnchub/

Genes (100):
MNT PPIE GTF3C3 UTP14A NOA1 UTP25 TMEM185B MMS19 ANAPC1 TMEM201 TWNK TFAP4 PABPC4 HMGA1 ZC3HAV1L BRD4 AKIRIN1 SND1 ZNF526 NUP205 PPARGC1B CDCA8 ZFP64 ZMPSTE24 KHSRP
MARS2 ZNF628 SNIP1 AMER1 RLF PPT1 ZNF282 LDB1 UBE4B RPAP1 YRDC KDM4A PPRC1 SLC30A6 ZFP69B INCENP DPH2 IPO4 MTHFD1L RNASEH1 ZNF574 TEX22 MED12 SAP130 AIRIM
CITED4 PTPN23 CHERP ZFP69 RRAGC TMEM69 MYCBP POM121C POLR1B ZNF777 CAP1 ENTREP3 WIZ GTF3C2 EBNA1BP2 PSMB2 TRAF7 PABPC1 NFYC CHCHD3 NOLC1 GATAD2A PRICKLE3 QTRT2 DHX37
CSNK2A3 CTPS1 WDR43 POLR1A PRMT2IP CAD MYBBP1A PARS2 MRPL37 TSGA13 STK40 PDCD11 EXO5 ZSCAN22 TRIT1 WDR3 ZBTB9 GCN1 HSF1 ABCF2 UBAP2L RRP1B YBX1 FBXW8 URB2

Gene set: PABPC4-AS1
